# MYH11 (myosin heavy chain 11)

Organism: Homo sapiens
Source: TransmiR v3, ChIP-seq

Level 1: binding at a predicted promoter (128):
- hsa-mir-6755
- hsa-mir-6825
- hsa-mir-106b
- hsa-mir-7846
- hsa-mir-1244-3
- hsa-mir-3921
- hsa-mir-12128
- hsa-mir-1284
- hsa-mir-1302-9
- hsa-mir-4797
- hsa-mir-1302-2
- hsa-mir-6089-1
- hsa-mir-10396b
- hsa-mir-7114
- hsa-mir-3908
- hsa-mir-6879
- hsa-let-7a-3
- hsa-mir-6721
- hsa-mir-3619
- hsa-mir-27a
- hsa-mir-1281
- hsa-mir-4515
- hsa-mir-1302-10
- hsa-mir-3684
- hsa-mir-6799
- hsa-mir-3648-1
- hsa-mir-5696
- hsa-mir-3671
- hsa-mir-4442
- hsa-mir-5684
- hsa-mir-659
- hsa-mir-130b
- hsa-mir-663a
- hsa-mir-6511a-2
- hsa-mir-3605
- hsa-mir-23a
- hsa-mir-661
- hsa-mir-4441
- hsa-mir-938
- hsa-mir-7112
- hsa-mir-6742
- hsa-mir-181d
- hsa-mir-10527
- hsa-mir-3190
- hsa-mir-564
- hsa-mir-3188
- hsa-mir-3198-2
- hsa-mir-3133
- hsa-mir-8065
- hsa-mir-6132
- hsa-mir-9983
- hsa-mir-1244-2
- hsa-mir-6529
- hsa-mir-548s
- hsa-mir-4440
- hsa-mir-940
- hsa-mir-3678
- hsa-mir-612
- hsa-mir-301b
- hsa-mir-4444-2
- hsa-mir-2467
- hsa-mir-3180-3
- hsa-mir-613
- hsa-mir-12127
- hsa-mir-6876
- hsa-mir-4474
- hsa-mir-629
- hsa-mir-7976
- hsa-mir-93
- hsa-mir-24-2
- hsa-mir-10400
- hsa-mir-6767
- hsa-mir-548aa-2
- hsa-mir-101-1
- hsa-mir-3975
- hsa-mir-12136
- hsa-mir-1244-4
- hsa-mir-1179
- hsa-mir-12119
- hsa-mir-582
- hsa-mir-943
- hsa-mir-1302-3
- hsa-let-7b
- hsa-mir-4657
- hsa-mir-25
- hsa-mir-4677
- hsa-mir-4426
- hsa-mir-1288
- hsa-mir-4716
- hsa-mir-3648-2
- hsa-mir-6754
- hsa-mir-4763
- hsa-mir-10398
- hsa-mir-10401
- hsa-mir-5787
- hsa-mir-548t
- hsa-mir-10396a
- hsa-mir-760
- hsa-mir-6835
- hsa-mir-4469
- hsa-mir-550a-1
- hsa-mir-4514
- hsa-mir-1200
- hsa-mir-181c
- hsa-mir-6859-2
- hsa-mir-4473
- hsa-mir-568
- hsa-mir-3677
- hsa-mir-1234
- hsa-mir-4322
- hsa-mir-3180-1
- hsa-mir-124-1
- hsa-mir-6516
- hsa-mir-3202-1
- hsa-mir-6716
- hsa-mir-6813
- hsa-mir-6125
- hsa-mir-3609
- hsa-mir-6770-2
- hsa-mir-6724-2
- hsa-mir-604
- hsa-mir-548ak
- hsa-mir-6764
- hsa-mir-3180-2
- hsa-mir-7-2
- hsa-mir-6090
- hsa-mir-1282
- hsa-mir-139

Level 2: binding at a promoter supported by high-throughput data (165):
hsa-let-7i, hsa-mir-103a-2, hsa-mir-107, hsa-mir-1226, hsa-mir-1238, hsa-mir-1266, hsa-mir-128-1, hsa-mir-1292, hsa-mir-1296, hsa-mir-1302-11, hsa-mir-1302-4, hsa-mir-148b, hsa-mir-1537, hsa-mir-1539, hsa-mir-15a, hsa-mir-16-1, hsa-mir-1908, hsa-mir-1909, hsa-mir-1914, hsa-mir-2277, hsa-mir-26b, hsa-mir-301a, hsa-mir-3115, hsa-mir-3121, hsa-mir-3135a,
hsa-mir-3136, hsa-mir-3137, hsa-mir-3138, hsa-mir-3150a, hsa-mir-3155a, hsa-mir-3162, hsa-mir-3164, hsa-mir-3165, hsa-mir-3177, hsa-mir-3179-1, hsa-mir-3179-4, hsa-mir-33a, hsa-mir-3607, hsa-mir-361, hsa-mir-3613, hsa-mir-3620, hsa-mir-3652, hsa-mir-3654, hsa-mir-3658, hsa-mir-3680-1, hsa-mir-3680-2, hsa-mir-3692, hsa-mir-378e, hsa-mir-3917, hsa-mir-3922,
hsa-mir-3936, hsa-mir-3939, hsa-mir-3940, hsa-mir-3944, hsa-mir-4257, hsa-mir-4296, hsa-mir-4306, hsa-mir-4312, hsa-mir-4315-1, hsa-mir-4315-2, hsa-mir-4422, hsa-mir-4444-1, hsa-mir-4451, hsa-mir-4467, hsa-mir-4470, hsa-mir-4479, hsa-mir-4485, hsa-mir-4498, hsa-mir-4499, hsa-mir-4523, hsa-mir-4526, hsa-mir-454, hsa-mir-4632, hsa-mir-4639, hsa-mir-4642,
hsa-mir-4644, hsa-mir-4647, hsa-mir-4651, hsa-mir-4658, hsa-mir-4663, hsa-mir-4681, hsa-mir-4690, hsa-mir-4700, hsa-mir-4723, hsa-mir-4748, hsa-mir-4761, hsa-mir-4796, hsa-mir-4800, hsa-mir-491, hsa-mir-4999, hsa-mir-5090, hsa-mir-5187, hsa-mir-5190, hsa-mir-548a-3, hsa-mir-548ac, hsa-mir-548ar, hsa-mir-548e, hsa-mir-548l, hsa-mir-550a-2, hsa-mir-551a,
hsa-mir-5581, hsa-mir-576, hsa-mir-579, hsa-mir-580, hsa-mir-588, hsa-mir-591, hsa-mir-597, hsa-mir-6079, hsa-mir-6133, hsa-mir-628, hsa-mir-638, hsa-mir-640, hsa-mir-647, hsa-mir-6511a-1, hsa-mir-6512, hsa-mir-658, hsa-mir-664b, hsa-mir-671, hsa-mir-6726, hsa-mir-6732, hsa-mir-6739, hsa-mir-6740, hsa-mir-6743, hsa-mir-6762, hsa-mir-6763,
hsa-mir-6766, hsa-mir-6769a, hsa-mir-6770-1, hsa-mir-6770-3, hsa-mir-6771, hsa-mir-6787, hsa-mir-6791, hsa-mir-6793, hsa-mir-6801, hsa-mir-6802, hsa-mir-6803, hsa-mir-6804, hsa-mir-6807, hsa-mir-6816, hsa-mir-6822, hsa-mir-6832, hsa-mir-6833, hsa-mir-6848, hsa-mir-6849, hsa-mir-6859-1, hsa-mir-6859-3, hsa-mir-6864, hsa-mir-6865, hsa-mir-6869, hsa-mir-6870,
hsa-mir-6871, hsa-mir-6878, hsa-mir-6881, hsa-mir-6893, hsa-mir-7110, hsa-mir-7161, hsa-mir-762, hsa-mir-765, hsa-mir-769, hsa-mir-7705, hsa-mir-8057, hsa-mir-8085, hsa-mir-922, hsa-mir-933, hsa-mir-939
